Organism: Mus musculus
Source: Mouse Genome Informatics, Mammalian Phenotype annotations of single-gene genotypes

Genes whose perturbation gives this phenotype (82):
- Trpc3 (transient receptor potential cation channel, subfamily C, member 3): Trpc3<Mwk>/Trpc3<+> PMID:19351902
- Ccnd2 (cyclin D2): Ccnd2<tm1Wbg>/Ccnd2<tm1Wbg> PMID:10101126
- fm (foam cell reticulosis): fm/fm PMID:4360771
- Idua (iduronidase, alpha-L): Idua<tm1Clk>/Idua<tm1Clk> PMID:9097952
- hpc: hpc/hpc; hpc/hpc PMID:12106375
- Rb1 (RB transcriptional corepressor 1): Rb1<tm1Tyj>/Rb1<tm2Tyj> PMID:7925270
- Myh10 (myosin, heavy polypeptide 10, non-muscle): Myh10<tm3Rsad>/Myh10<tm3Rsad> PMID:15034141
- Map1b (microtubule-associated protein 1B): Map1b<tm1Rak>/Map1b<+> PMID:8577753
- Ccr10 (C-C motif chemokine receptor 10): Ccr10/Cntnap1<tm1Bhat>/Ccr10/Cntnap1<tm1Bhat> PMID:16551741
- Sptbn2 (spectrin beta, non-erythrocytic 2): Sptbn2<Gt(XK442)Byg>/Sptbn2<Gt(XK442)Byg> PMID:20231455
- Arsa (arylsulfatase A): Arsa<tm1Gie>/Arsa<tm1Gie> PMID:9728336
- Atm (ataxia telangiectasia mutated): Atm<tm1Awb>/Atm<tm1Awb> PMID:10449794; Atm<tm1Led>/Atm<tm1Led> PMID:14673010; Atm<tm1Mfl>/Atm<tm1Mfl> PMID:14673010
- Thrb (thyroid hormone receptor beta): Thrb<tm2Few>/Thrb<tm2Few> PMID:11274423; Thrb<tm2Few>/Thrb<+> PMID:11274423
- Herc1 (HECT and RLD domain containing E3 ubiquitin protein ligase family member 1): Herc1<tbl>/Herc1<tbl> PMID:3678603
- Tpp1 (tripeptidyl peptidase I): Tpp1<tm1Plob>/Tpp1<tm1Plob> PMID:18343701; Tpp1<tm1Plob>/Tpp1<tm1.1Plob> PMID:18343701
- Camk4 (calcium/calmodulin-dependent protein kinase IV): Camk4<tm1Arm>/Camk4<tm1Arm> PMID:11069976
- Fgf17 (fibroblast growth factor 17): Fgf17<tm1Dor>/Fgf17<tm1Dor> PMID:10751172
- nd (nodding): nd/nd PMID:2280222
- Rora (RAR-related orphan receptor alpha): Rora<sg>/Rora<sg> PMID:2077109; Rora<tmgc26>/Rora<tmgc26> PMID:20722722; Rora<sg>/Rora<sg> PMID:466453
- Pitpna (phosphatidylinositol transfer protein, alpha): Pitpna<tm1Vab>/Pitpna<tm1Vab> PMID:12788952; Pitpna<Gt(OST1152)Lex>/Pitpna<Gt(OST1152)Lex> PMID:12788952
- Ap4b1 (adaptor-related protein complex AP-4, beta 1): Ap4b1<tm1Lex>/Ap4b1<tm1Lex> PMID:18341993
- Gas1 (growth arrest specific 1): Gas1<tm1Fan>/Gas1<tm1Fan> PMID:11456442
- Cacna1a (calcium channel, voltage-dependent, P/Q type, alpha 1A subunit): Cacna1a<Tg-5J>/Cacna1a<+> PMID:18597946; Cacna1a<tm3Hzo>/Cacna1a<tm3Hzo> PMID:23054835; Cacna1a<tm2.1Kewa>/Cacna1a<tm2.1Kewa> PMID:23054835
- Gm2a (GM2 ganglioside activator protein): Gm2a<tm1Rlp>/Gm2a<tm1Rlp> PMID:9223328
- Skor2 (SKI family transcriptional corepressor 2): Skor2<tm1Yono>/Skor2<tm1Yono> PMID:24491816
- Als2 (alsin Rho guanine nucleotide exchange factor): Als2<tm1Jei>/Als2<tm1Jei> PMID:16321985
- Ugt8a (UDP galactosyltransferase 8A): Ugt8a<tm1Pop>/Ugt8a<tm1Pop> PMID:16551741
- Galt (galactose-1-phosphate uridyl transferase): Galt<Gt(E285B04)Wrst>/Galt<Gt(E285B04)Wrst> PMID:24549051
- Fmr1 (fragile X messenger ribonucleoprotein 1): Fmr1<tm1Cgr>/Fmr1<tm1Cgr> PMID:16055059; Fmr1<tm1Usdn>/Y PMID:17442505; Fmr1<tm1Cgr>/Y PMID:16055059
- stu (stumbler): stu/stu; stu/stu PMID:7225892
- tip (tippy): tip/tip PMID:25626522
- Ap5z1 (adaptor-related protein complex 5, zeta 1 subunit): Ap5z1<tm1(KOMP)Wtsi>/Ap5z1<tm1(KOMP)Wtsi> PMID:30930081
- Sun1 (Sad1 and UNC84 domain containing 1): Sun1<tm1.1Ktj>/Sun1<tm1.1Ktj> PMID:26035387
- Coq8a (coenzyme Q8A): Coq8a<tm1.1Ics>/Coq8a<tm1.1Ics> PMID:27499294
- Npc1 (NPC intracellular cholesterol transporter 1): Npc1<m1N>/Npc1<m1N> PMID:26019327; Npc1<tm1.1Dso>/Npc1<tm1.1Dso> PMID:26019327; Npc1<tm1Tacf>/Npc1<tm1Tacf> PMID:28167839
- Adamts4 (ADAM metallopeptidase with thrombospondin type 1 motif 4): Adamts4<tm1Dqp>/Adamts4<tm1Dqp> PMID:20018883
- Reln (reelin): Reln<rl-Alb>/Reln<rl-Alb> PMID:1557392
- nr (nervous): nr/nr PMID:7891151
- Ncoa1 (nuclear receptor coactivator 1): Ncoa1<tm1Bwo>/Ncoa1<tm1Bwo> PMID:12514218
- Enho (energy homeostasis associated): Enho<tm1Cmwo>/Enho<tm1Cmwo> PMID:25074942
- Btbd9 (BTB domain containing 9): Btbd9<tm1d(EUCOMM)Wtsi>/Btbd9<tm1d(EUCOMM)Wtsi> PMID:32446853
- Pex2 (peroxisomal biogenesis factor 2): Pex2<tm1Plf>/Pex2<tm1Plf> PMID:12746876
- Marveld1 (MARVEL (membrane-associating) domain containing 1): Marveld1<tm1.2Liy>/Marveld1<tm1.2Liy> PMID:30250269
- Cp (ceruloplasmin): Cp<tm1Samd>/Cp<tm1Samd> PMID:16988052
- Rpl27a (ribosomal protein L27A): Rpl27a<Sfa>/Rpl27a<+> PMID:21674502
- Ireb2 (iron responsive element binding protein 2): Ireb2<tm1.1Eal>/Ireb2<tm1.1Eal> PMID:24896637
- Ube4b (ubiquitination factor E4B): Ube4b<tm1Kei>/Ube4b<+> PMID:16314518
- Rreb1 (ras responsive element binding protein 1): Rreb1<Sao>/Rreb1<Sao> PMID:38198538
- Abcd2 (ATP-binding cassette, sub-family D member 2): Abcd2<tm1Apuj>/Abcd2<tm1Apuj> PMID:16223892
- Vim (vimentin): Vim<tm1Cba>/Vim<tm1Cba> PMID:9888296
- Atxn2 (ataxin 2): Atxn2<tm2.1Aub>/Atxn2<tm2.1Aub> PMID:22956915
- Fa2h (fatty acid 2-hydroxylase): Fa2h<tm1.1Hama>/Fa2h<tm1.1Hama> PMID:21491498
- Atp7a (ATPase, copper transporting, alpha polypeptide): Atp7a<Mo-Tohm>/Atp7a<+> PMID:16338116
- Mapk8ip2 (mitogen-activated protein kinase 8 interacting protein 2): Mapk8ip2<tm1.1Gol>/Mapk8ip2<tm1.1Gol> PMID:21048139
- Glrb (glycine receptor, beta subunit): Glrb<spa>/Glrb<spa> PMID:4323808
- Chmp1a (charged multivesicular body protein 1A): Chmp1a<Gt(XC472)Byg>/Chmp1a<Gt(XC472)Byg> PMID:30044992
- Slc1a3 (solute carrier family 1 (glial high affinity glutamate transporter), member 3): Slc1a3<tm1Kta>/Slc1a3<tm1Kta> PMID:9753165
- Cntnap1 (contactin associated protein-like 1): Ccr10/Cntnap1<tm1Bhat>/Ccr10/Cntnap1<tm1Bhat> PMID:16551741
- Sil1 (SIL1 nucleotide exchange factor): Sil1<wz>/Sil1<wz> PMID:16116427; Sil1<Gt(RST462)Byg>/Sil1<Gt(RST462)Byg> PMID:19801575
- Atxn3 (ataxin 3): Atxn3<tm2.1(ATXN3*)Mfig>/Atxn3<+> PMID:25301414
- Plaa (phospholipase A2, activating protein): Plaa<em1Pmi>/Plaa<em1Pmi> PMID:28413018
- Kcnj6 (potassium inwardly-rectifying channel, subfamily J, member 6): Kcnj6<wv>/Kcnj6<+> PMID:11596045; Kcnj6<wv>/Kcnj6<wv> PMID:4118891
- Scyl1 (SCY1-like 1 (S. cerevisiae)): Scyl1<mdf>/Scyl1<mdf> PMID:17571074
- Map2 (microtubule-associated protein 2): Map2<tm1Noh>/Map2<tm1Noh> PMID:12163474
- Grid2 (glutamate receptor, ionotropic, delta 2): Grid2<ho-Nancy>/Grid2<ho-Nancy> PMID:11672610; Grid2<Lc>/Grid2<ho-Nancy> PMID:12628171; Grid2<tm1Mim>/Grid2<tm1Mim> PMID:7736576; 2 more
- Acbd5 (acyl-Coenzyme A binding domain containing 5): Acbd5<tm1a(EUCOMM)Wtsi>/Acbd5<tm1a(EUCOMM)Wtsi> PMID:33244184
- Unc5c (unc-5 netrin receptor C): Unc5c<rcm>/Unc5c<rcm> PMID:9389662
- Rmdn3 (regulator of microtubule dynamics 3): Rmdn3<tm1a(KOMP)Wtsi>/Rmdn3<tm1a(KOMP)Wtsi> PMID:31501572
- Sparcl1 (SPARC-like 1): Sparcl1<tm1Pmc>/Sparcl1<tm1Pmc> PMID:20018883
- Gnpat (glyceronephosphate O-acyltransferase): Gnpat<tm1Just>/Gnpat<tm1Just> PMID:19270340
- Arsg (arylsulfatase G): Arsg<tm1Tdi>/Arsg<tm1Tdi> PMID:22689975
- Spg11 (SPG11, spatacsin vesicle trafficking associated): Spg11<Gt(EUCE0085f05)Hmgu>/Spg11<Gt(EUCE0085f05)Hmgu> PMID:26284655
- Phyhipl (phytanoyl-CoA hydroxylase interacting protein-like): Phyhipl<em1Tsdk>/Phyhipl<em1Tsdk> PMID:33712038
- Sgce (sarcoglycan, epsilon): Sgce<tm1Ygl>/Sgce<+> PMID:22040906
- Bmi1 (Bmi1 proto-oncogene, polycomb ring finger): Bmi1<tm1Brn>/Bmi1<tm1Brn> PMID:7926765
- Hgsnat (heparan-alpha-glucosaminide N-acetyltransferase): Hgsnat<tm1a(EUCOMM)Wtsi>/Hgsnat<tm1a(EUCOMM)Wtsi> PMID:27491071
- Naglu (alpha-N-acetylglucosaminidase (Sanfilippo disease IIIB)): Naglu<tm1Efn>/Naglu<tm1Efn> PMID:10588735
- Map1a (microtubule-associated protein 1 A): Map1a<m1J>/Map1a<m1J> PMID:25788676
- Cacna2d2 (calcium channel, voltage-dependent, alpha 2/delta subunit 2): Cacna2d2<du-2J>/Cacna2d2<du-2J> PMID:17135419; Cacna2d2<du>/Cacna2d2<du> PMID:4177347
- Lrp8 (low density lipoprotein receptor-related protein 8, apolipoprotein e receptor): Lrp8<tm1Her>/Lrp8<tm1Her> PMID:10380922
- Arcn1 (archain 1): Arcn1<nur17>/Arcn1<nur17> PMID:20502676
- Ip6k3 (inositol hexaphosphate kinase 3): Ip6k3<tm1.1Snyd>/Ip6k3<tm1.1Snyd> PMID:26245967

Further genes annotated to more specific terms (117):
Aars1, Acer3, Acp2, Adgrg1, Aff1, Afg3l2, ag, Aga, Agtpbp1, Aifm1, Ank1, Ank3, Ankfy1, Apc2, Atf2, Atp2b2, Atxn1, Atxn7, B4galt2, Bcl2l2, Bicd2, Cacna1g, Cadps2, Cbll, Cbln1os,
Cdk5r1, Cend1, Cers1, Chp1, Clcn7, Clec16a, Cmya5, Cntn1, Crybb2, Ctnna2, Cxcr4, Dab1, Dab2ip, Dgkg, Dnm1, Dpysl5, Ebf2, Edaradd, Eef1a2, Egfr, Elp2, Epm2a, Erbb3, Foxp2, Fuca1,
Fzd4, Gjc2, Glb1, Gmppa, Gnptab, Golga2, Gpr37l1, Herc2, Hexb, Hgs, Hsd17b4, Immt, Inpp4a, Inpp5a, Kif14, Kl, Lyst, Matr3, Micu1, Mid1, Morc2a, Mtcl1, Myo5a, Ndufa1, Ndufs4,
Npc2, Nr1d1, Ntrk2, Pafah1b1, Pax6, Pfdn5, Phyh, Pi4k2a, Pianp, Plxnb2, pogo, Pomk, Ppt1, Prex2, Prkcg, Prmt8, Prnp, Psap, Pura, Pvalb, Qki, Sacs, Scn8a, Slc25a46, Slc9a1,
Slc9a6, Smpd1, Srrm3, Stard9, Stk38l, Stub1, Sumf1, Taco1, Tor1a, Trim2, Ugt1a2, Usp14, Wdr81, Wwox, Zfp212, Zfp423, Zfyve26

Phenotype: abnormal Purkinje cell morphology
any structural anomaly of the neurons located at the interface of the molecular and internal granule layers of the cerebellar cortex; these inhibitory neurons provide the output of the cerebellar cortex through axons that project into the white matter, and extensive dendritic trees from the Purkinje cells extend upward in a single plane into the molecular layer where they synapse with parallel fibers of granule cells
Identifier: MP:0000877
Synonyms: abnormal Purkinje neuron morphology
Parent terms: is a abnormal cerebellar Purkinje cell layer morphology; is a abnormal neuron morphology
Child terms with annotated genes: Purkinje cell degeneration (82); abnormal Purkinje cell number (62); ectopic Purkinje cell (27); abnormal Purkinje cell dendrite morphology (62); abnormal Purkinje cell differentiation (7); abnormal Purkinje cell size (14); abnormal Purkinje cell axon morphology (15); abnormal Purkinje cell mitochondrial morphology (9)
